Organism: Homo sapiens
Source: TFLink, small- and large-scale evidence (part 1 of 4)

Targets (13120):
A1BG, A1CF, A2M, AAAS, AACS, AADAT, AAGAB, AAK1, AAMDC, AAMP, AAR2, AARS2, AARSD1, AASDH, AASDHPPT, AASS, AATF, ABAT, ABCA10, ABCA3, ABCA4, ABCA5, ABCA6, ABCA7, ABCB1,
ABCB10, ABCB4, ABCB6, ABCB7, ABCB8, ABCB9, ABCC1, ABCC10, ABCC11, ABCC12, ABCC2, ABCC3, ABCC4, ABCC5, ABCC6, ABCD1, ABCD2, ABCD3, ABCD4, ABCE1, ABCF1, ABCF2, ABCF3, ABCG1, ABCG5,
ABCG8, ABHD10, ABHD11, ABHD12, ABHD13, ABHD14A, ABHD14A-ACY1, ABHD14B, ABHD15, ABHD16A, ABHD17B, ABHD17C, ABHD18, ABHD2, ABHD3, ABHD4, ABHD6, ABHD8, ABI1, ABI2, ABI3, ABI3BP, ABITRAM, ABL1, ABL2,
ABLIM1, ABLIM2, ABLIM3, ABR, ABRACL, ABRAXAS1, ABRAXAS2, ABT1, ABTB1, ABTB2, ABTB3, ACAA1, ACAA2, ACACA, ACACB, ACAD10, ACAD11, ACAD8, ACAD9, ACADM, ACADS, ACADSB, ACADVL, ACAP1, ACAP2,
ACAP3, ACAT1, ACAT2, ACBD3, ACBD4, ACBD5, ACBD6, ACBD7, ACCS, ACD, ACE2, ACER2, ACER3, ACHE, ACIN1, ACKR2, ACLY, ACO2, ACOT1, ACOT11, ACOT13, ACOT2, ACOT4, ACOT6, ACOT7,
ACOT8, ACOX1, ACOX2, ACOX3, ACOXL, ACP1, ACP2, ACP3, ACP5, ACP6, ACP7, ACRBP, ACSBG2, ACSF2, ACSF3, ACSL1, ACSL3, ACSL4, ACSL5, ACSL6, ACSM1, ACSM2A, ACSM2B, ACSM3, ACSS1,
ACSS2, ACSS3, ACTA2, ACTB, ACTBL2, ACTG1, ACTL10, ACTL6A, ACTL6B, ACTMAP, ACTN1, ACTN3, ACTN4, ACTR10, ACTR1A, ACTR1B, ACTR2, ACTR3, ACTR3C, ACTR6, ACTR8, ACTRT3, ACVR1, ACVR1B, ACVR2A,
ACVRL1, ACY1, ACY3, ACYP1, ACYP2, ADA, ADAM10, ADAM11, ADAM12, ADAM15, ADAM17, ADAM22, ADAM28, ADAM29, ADAM7, ADAM8, ADAM9, ADAMTS1, ADAMTS15, ADAMTS17, ADAMTS18, ADAMTS19, ADAMTS3, ADAMTS4, ADAMTS6,
ADAMTS7, ADAMTS9, ADAMTSL3, ADAMTSL4, ADAMTSL5, ADAP1, ADAP2, ADAR, ADARB1, ADARB2, ADAT1, ADAT2, ADAT3, ADCK1, ADCK2, ADCK5, ADCY10, ADCY3, ADCY4, ADCY5, ADCY6, ADCY7, ADCY9, ADD1, ADD3,
ADGRA3, ADGRB2, ADGRB3, ADGRE2, ADGRE3, ADGRF1, ADGRF3, ADGRF5, ADGRG1, ADGRG3, ADGRG6, ADGRG7, ADGRL2, ADGRL3, ADGRV1, ADH1B, ADH1C, ADH4, ADH5, ADH6, ADHFE1, ADI1, ADIPOR2, ADISSP, ADK,
ADM, ADM2, ADM5, ADNP, ADNP2, ADO, ADORA1, ADORA2A, ADPGK, ADPRHL1, ADPRM, ADPRS, ADRA1A, ADRA1D, ADRA2A, ADRA2C, ADRB1, ADRM1, ADSL, ADSS1, ADSS2, ADTRP, AEBP2, AEN, AFAP1,
AFAP1L2, AFDN, AFF1, AFF4, AFG1L, AFG2A, AFG2B, AFG3L2, AFM, AFMID, AFTPH, AGA, AGAP1, AGAP3, AGBL2, AGBL3, AGBL4, AGBL5, AGFG1, AGGF1, AGK, AGL, AGMAT, AGO2, AGO3,
AGPAT1, AGPAT2, AGPAT3, AGPAT4, AGPAT5, AGPS, AGR2, AGR3, AGRN, AGT, AGTPBP1, AGTR1, AGTRAP, AGXT, AHCTF1, AHCY, AHCYL1, AHCYL2, AHDC1, AHI1, AHNAK, AHNAK2, AHR, AHRR, AHSA1,
AHSA2P, AHSG, AIDA, AIFM1, AIFM2, AIFM3, AIG1, AIMP1, AIMP2, AIP, AIRIM, AJAP1, AJUBA, AK2, AK3, AK5, AK6, AK7, AK9, AKAIN1, AKAP1, AKAP10, AKAP11, AKAP13, AKAP17A,
AKAP19, AKAP3, AKAP5, AKAP6, AKAP7, AKAP8, AKAP9, AKIP1, AKIRIN1, AKIRIN2, AKNA, AKNAD1, AKR1A1, AKR1B1, AKR1B10, AKR1B15, AKR1C1, AKR1C3, AKR1C4, AKR1D1, AKT1, AKT1S1, AKT2, AKT3, AKTIP,
ALAD, ALAS1, ALB, ALCAM, ALDH16A1, ALDH18A1, ALDH1A2, ALDH1L1, ALDH3A2, ALDH3B1, ALDH3B2, ALDH4A1, ALDH5A1, ALDH6A1, ALDH7A1, ALDH9A1, ALDOA, ALDOC, ALG1, ALG10, ALG10B, ALG11, ALG12, ALG13, ALG14,
ALG1L1P, ALG1L2, ALG2, ALG3, ALG5, ALG6, ALG8, ALG9, ALK, ALKAL1, ALKBH1, ALKBH2, ALKBH3, ALKBH4, ALKBH5, ALKBH6, ALKBH7, ALKBH8, ALMS1, ALOX12B, ALOX15, ALOX5AP, ALOXE3, ALPK1, ALPK2,
ALPL, ALS2, ALS2CL, ALYREF, AMACR, AMBP, AMBRA1, AMD1, AMDHD1, AMDHD2, AMER1, AMER3, AMFR, AMIGO2, AMIGO3, AMMECR1, AMMECR1L, AMN, AMN1, AMOT, AMOTL2, AMPD2, AMPD3, AMY2A, AMZ1,
AMZ2, ANAPC1, ANAPC10, ANAPC11, ANAPC13, ANAPC15, ANAPC16, ANAPC2, ANAPC4, ANAPC5, ANAPC7, ANG, ANGEL1, ANGEL2, ANGPT1, ANGPTL1, ANGPTL2, ANGPTL4, ANGPTL8, ANK2, ANK3, ANKAR, ANKDD1B, ANKEF1, ANKFN1,
ANKFY1, ANKHD1, ANKHD1-EIF4EBP3, ANKIB1, ANKK1, ANKLE2, ANKMY1, ANKMY2, ANKRA2, ANKRD1, ANKRD10, ANKRD11, ANKRD12, ANKRD13A, ANKRD13B, ANKRD13C, ANKRD13C-DT, ANKRD13D, ANKRD16, ANKRD17, ANKRD18A, ANKRD2, ANKRD20A3P, ANKRD20A4P, ANKRD22,
ANKRD23, ANKRD24, ANKRD26, ANKRD27, ANKRD28, ANKRD31, ANKRD33, ANKRD33B, ANKRD34A, ANKRD36, ANKRD36B, ANKRD36C, ANKRD37, ANKRD39, ANKRD40, ANKRD40CL, ANKRD42, ANKRD44, ANKRD46, ANKRD49, ANKRD50, ANKRD52, ANKRD53, ANKRD54, ANKRD55,
ANKRD6, ANKRD7, ANKRD9, ANKS1A, ANKS1B, ANKS3, ANKS4B, ANKS6, ANKUB1, ANKZF1, ANLN, ANO10, ANO3, ANO6, ANO7, ANO8, ANO9, ANP32A, ANP32B, ANP32E, ANPEP, ANTKMT, ANTXR1, ANTXR2, ANTXRL,
ANXA1, ANXA10, ANXA11, ANXA13, ANXA2, ANXA2R, ANXA3, ANXA4, ANXA6, ANXA7, ANXA9, AOAH, AOC3, AOPEP, AOX1, AP1AR, AP1B1, AP1G1, AP1G2, AP1M1, AP1M2, AP1S1, AP1S2, AP1S3, AP2A1,
AP2A2, AP2B1, AP2M1, AP2S1, AP3B1, AP3B2, AP3D1, AP3M1, AP3M2, AP3S1, AP3S2, AP4B1, AP4E1, AP4M1, AP4S1, AP5M1, AP5Z1, APAF1, APBA1, APBA2, APBA3, APBB2, APBB3, APC, APC2,
APEH, APELA, APEX1, APEX2, APH1A, APH1B, API5, APLF, APLP2, APMAP, APOA1, APOA2, APOA5, APOB, APOBEC1, APOBEC3A, APOBEC3B, APOBEC3C, APOBEC3D, APOBEC3H, APOC2, APOC3, APOC4, APOE, APOF,
APOH, APOL1, APOL2, APOL3, APOL6, APOLD1, APOM, APOO, APOOL, APP, APPBP2, APPL1, APPL2, APRT, APTX, AQP1, AQP10, AQP3, AQP5, AQP6, AQP7, AQP8, AQR, ARAF, ARAP1,
ARAP2, ARAP3, ARB2A, ARCN1, AREG, AREL1, ARF1, ARF3, ARF4, ARF5, ARF6, ARFGAP1, ARFGAP2, ARFGAP3, ARFGEF1, ARFGEF2, ARFGEF3, ARFIP1, ARFIP2, ARFRP1, ARG1, ARG2, ARGLU1, ARHGAP1, ARHGAP10,
ARHGAP11A, ARHGAP11B, ARHGAP12, ARHGAP17, ARHGAP18, ARHGAP19, ARHGAP21, ARHGAP22, ARHGAP23, ARHGAP24, ARHGAP25, ARHGAP26, ARHGAP27, ARHGAP30, ARHGAP31, ARHGAP32, ARHGAP4, ARHGAP40, ARHGAP42, ARHGAP45, ARHGAP5, ARHGAP9, ARHGDIA, ARHGDIB, ARHGDIG,
ARHGEF1, ARHGEF10, ARHGEF10L, ARHGEF11, ARHGEF12, ARHGEF16, ARHGEF17, ARHGEF18, ARHGEF19, ARHGEF2, ARHGEF25, ARHGEF28, ARHGEF3, ARHGEF37, ARHGEF38, ARHGEF39, ARHGEF4, ARHGEF40, ARHGEF7, ARHGEF9, ARID1A, ARID1B, ARID2, ARID3B, ARID4A,
ARID4B, ARID5A, ARID5B, ARIH1, ARIH2, ARK2C, ARK2N, ARL1, ARL11, ARL13B, ARL14, ARL14EP, ARL15, ARL16, ARL17A, ARL2, ARL2-SNX15, ARL2BP, ARL3, ARL4A, ARL4D, ARL5A, ARL5B, ARL6, ARL6IP1,
ARL6IP4, ARL6IP5, ARL6IP6, ARL8A, ARL8B, ARMC1, ARMC10, ARMC12, ARMC2, ARMC3, ARMC5, ARMC6, ARMC7, ARMC8, ARMC9, ARMCX1, ARMCX2, ARMCX3, ARMCX4, ARMCX5, ARMCX6, ARMH1, ARMH3, ARMH4, ARNT,
ARNT2, ARPC1A, ARPC1B, ARPC2, ARPC3, ARPC4, ARPC4-TTLL3, ARPC5, ARPC5L, ARPIN, ARPIN-AP3S2, ARPP19, ARRB1, ARRB2, ARRDC1, ARRDC2, ARRDC3, ARRDC4, ARSA, ARSB, ARSF, ARSG, ARSJ, ARSK, ARSL,
ART5, ARV1, ARVCF, ARX, ASAH1, ASAH2B, ASAP1, ASAP2, ASB1, ASB13, ASB2, ASB3, ASB4, ASB6, ASB7, ASB8, ASB9, ASCC1, ASCC2, ASCC3, ASDURF, ASF1A, ASF1B, ASGR1, ASH1L,
ASH2L, ASIC1, ASIC2, ASL, ASMTL, ASNS, ASNSD1, ASPDH, ASPH, ASPHD1, ASPHD2, ASPM, ASPSCR1, ASRGL1, ASTE1, ASTL, ASXL1, ASXL2, ASXL3, ATAD1, ATAD2, ATAD3A, ATAD3B, ATAD3C, ATAD5,
ATAT1, ATE1, ATF1, ATF2, ATF3, ATF4, ATF5, ATF6, ATF6B, ATF7, ATF7-NPFF, ATF7IP, ATF7IP2, ATG10, ATG101, ATG12, ATG13, ATG14, ATG16L1, ATG16L2, ATG2A, ATG2B, ATG3, ATG4A, ATG4B,
ATG4C, ATG5, ATG7, ATG9A, ATG9B, ATIC, ATL1, ATL2, ATL3, ATM, ATMIN, ATN1, ATOH1, ATOSA, ATOSB, ATOX1, ATP10A, ATP10B, ATP10D, ATP11A, ATP11B, ATP11C, ATP13A1, ATP13A3, ATP13A4,
ATP1A1, ATP1B1, ATP1B3, ATP23, ATP2A2, ATP2A3, ATP2B1, ATP2B4, ATP2C1, ATP2C2, ATP5F1A, ATP5F1B, ATP5F1C, ATP5F1D, ATP5F1E, ATP5IF1, ATP5MC1, ATP5MC2, ATP5MC3, ATP5ME, ATP5MF, ATP5MF-PTCD1, ATP5MG, ATP5MGL, ATP5MJ,
ATP5MK, ATP5PB, ATP5PD, ATP5PF, ATP5PO, ATP6AP1L, ATP6V0A1, ATP6V0A2, ATP6V0A4, ATP6V0B, ATP6V0C, ATP6V0D1, ATP6V0E1, ATP6V0E2, ATP6V1A, ATP6V1B1, ATP6V1B2, ATP6V1C1, ATP6V1C2, ATP6V1D, ATP6V1E1, ATP6V1E2, ATP6V1F, ATP6V1G2, ATP6V1G2-DDX39B,
ATP6V1H, ATP7A, ATP7B, ATP8A1, ATP8B1, ATP8B2, ATP8B3, ATP8B4, ATP9A, ATP9B, ATPAF1, ATPAF2, ATPSCKMT, ATR, ATRAID, ATRIP, ATRN, ATRNL1, ATRX, ATXN1, ATXN10, ATXN1L, ATXN2, ATXN2L, ATXN7,
ATXN7L1, ATXN7L3, ATXN7L3B, AUH, AUNIP, AUP1, AURKA, AURKAIP1, AURKB, AUTS2, AVEN, AVIL, AVL9, AVPI1, AVPR1A, AVPR2, AXDND1, AXIN1, AXIN2, AXL, AZI2, AZIN1, AZIN2, B2M, B3GALNT1,
B3GALNT2, B3GALT2, B3GALT4, B3GALT5, B3GALT6, B3GAT3, B3GLCT, B3GNT2, B3GNT3, B3GNT5, B3GNT6, B3GNT7, B4GALNT1, B4GALT1, B4GALT2, B4GALT3, B4GALT4, B4GALT5, B4GALT6, B4GALT7, B4GAT1, B9D1, B9D2, BAALC, BABAM1,
BABAM2, BACE1, BACE2, BACH1, BACH2, BAD, BAG1, BAG2, BAG3, BAG4, BAG5, BAG6, BAHCC1, BAHD1, BAIAP2, BAIAP2L1, BAIAP2L2, BAIAP3, BAK1, BAMBI, BANF1, BANK1, BANP, BAP1, BAP18,
BARD1, BARHL1, BARX2, BASP1, BATF, BATF2, BAX, BAZ1A, BAZ1B, BAZ2A, BAZ2B, BBC3, BBIP1, BBLN, BBOF1, BBOX1, BBS1, BBS10, BBS12, BBS2, BBS4, BBS7, BBS9, BBX, BCAM,
BCAN, BCAP29, BCAP31, BCAR1, BCAR3, BCAS1, BCAS2, BCAS3, BCAS4, BCAT1, BCAT2, BCCIP, BCDIN3D, BCKDHA, BCKDHB, BCKDK, BCL10, BCL11A, BCL11B, BCL2, BCL2A1, BCL2L1, BCL2L10, BCL2L11, BCL2L12,
BCL2L13, BCL2L14, BCL2L15, BCL2L2, BCL3, BCL6, BCL6B, BCL7B, BCL7C, BCL9, BCL9L, BCLAF1, BCO1, BCO2, BCOR, BCR, BCS1L, BDH1, BDH2, BDKRB1, BDKRB2, BDNF, BDP1, BEAN1, BECN1,
BEGAIN, BEND3, BEND6, BEND7, BEST1, BEST3, BET1, BET1L, BEX3, BFAR, BFSP1, BHLHE40, BHLHE41, BICC1, BICD2, BICDL1, BICDL2, BICRA, BICRAL, BID, BIN1, BIN3, BIRC2, BIRC3, BIRC5,
BIRC6, BIRC7, BIVM, BIVM-ERCC5, BKGD, BLCAP, BLM, BLNK, BLOC1S1, BLOC1S2, BLOC1S3, BLOC1S4, BLOC1S5, BLOC1S5-TXNDC5, BLOC1S6, BLTP1, BLTP2, BLTP3A, BLVRA, BLVRB, BLZF1, BMAL2, BMERB1, BMF, BMI1,
BMP1, BMP2, BMP2K, BMP3, BMP4, BMPER, BMPR2, BMS1, BMX, BNC1, BNC2, BNIP1, BNIP2, BNIP3, BNIP3L, BNIP5, BOD1, BOD1L1, BOK, BOLA1, BOP1, BORA, BORCS5, BORCS7, BORCS7-ASMT,
BORCS8, BPGM, BPHL, BPI, BPIFB1, BPIFB2, BPNT1, BPNT2, BPTF, BRAF, BRAP, BRCA1, BRCA2, BRCC3, BRD1, BRD10, BRD2, BRD3, BRD3OS, BRD4, BRD7, BRD8, BRD9, BRF1, BRF2,
BRI3, BRI3BP, BRICD5, BRINP2, BRINP3, BRIP1, BRIX1, BRME1, BRMS1, BRMS1L, BROX, BRPF1, BRPF3, BRSK1, BRSK2, BRWD1, BRWD3, BSCL2, BSG, BSN, BSND, BST1, BST2, BSX, BTAF1,
BTBD1, BTBD10, BTBD16, BTBD18, BTBD19, BTBD3, BTBD6, BTBD7, BTBD8, BTC, BTD, BTF3, BTF3L4, BTG1, BTG2, BTG3, BTK, BTLA, BTN1A1, BTN2A1, BTN2A2, BTN3A1, BTN3A2, BTN3A3, BTNL8,
BTRC, BUB1, BUB1B, BUB3, BUD13, BUD31, BYSL, BZW1, BZW2, C10orf143, C10orf55, C10orf67, C10orf90, C11orf24, C11orf52, C11orf65, C11orf68, C11orf71, C11orf91, C11orf97, C11orf98, C12orf43, C12orf56, C12orf57, C12orf60,
C12orf76, C14orf119, C14orf93, C15orf40, C15orf61, C15orf62, C16orf46, C16orf54, C16orf86, C16orf95, C17orf100, C17orf58, C17orf75, C18orf21, C18orf32, C18orf54, C19orf12, C19orf25, C19orf33, C19orf38, C19orf44, C19orf48P, C19orf53, C19orf73, C19orf81,
C19orf84, C1D, C1GALT1, C1GALT1C1, C1GALT1C1L, C1orf105, C1orf116, C1orf122, C1orf159, C1orf167, C1orf174, C1orf198, C1orf21, C1orf210, C1orf216, C1orf226, C1orf35, C1orf50, C1orf52, C1orf53, C1orf56, C1orf74, C1QBP, C1QL1, C1QL4,
C1QTNF1, C1QTNF12, C1QTNF5, C1QTNF6, C1QTNF7, C1QTNF9, C1RL, C1S, C2, C20orf141, C20orf202, C20orf203, C20orf96, C21orf58, C21orf91, C22orf23, C22orf46P, C2CD2, C2CD2L, C2CD3, C2CD4A, C2CD4B, C2CD4D, C2CD5, C2orf15,
C2orf42, C2orf68, C2orf69, C2orf72, C2orf76, C2orf80, C2orf81, C2orf92, C3, C3AR1, C3orf36, C3orf38, C3orf49, C3orf52, C3orf70, C3orf86P, C4BPA, C4BPB, C4orf33, C4orf36, C4orf46, C4orf51, C4orf54, C5, C5AR1,
C5AR2, C5orf15, C5orf22, C5orf24, C5orf34, C5orf47, C5orf52, C5orf63, C5orf67, C6, C6orf120, C6orf132, C6orf136, C6orf141, C6orf15, C6orf47, C6orf52, C6orf62, C6orf89, C7orf25, C8A, C8B, C8orf33, C8orf44, C8orf58,
C8orf74, C8orf76, C8orf82, C9, C9orf40, C9orf43, C9orf72, C9orf78, C9orf85, CA10, CA11, CA12, CA13, CA14, CA2, CA5A, CA5B, CA8, CA9, CAAP1, CAB39, CAB39L, CABIN1, CABLES1, CABLES2,
CABP1, CABP4, CABYR, CACFD1, CACHD1, CACNA1A, CACNA1D, CACNA1F, CACNA1G, CACNA1S, CACNA2D1, CACNA2D4, CACNB1, CACNB3, CACNB4, CACNG1, CACNG2, CACNG6, CACNG8, CACTIN, CACUL1, CACYBP, CAD, CADM1, CADM2,
CADPS, CADPS2, CAGE1, CALB1, CALB2, CALCA, CALCB, CALCOCO1, CALCOCO2, CALCRL, CALD1, CALHM2, CALHM3, CALHM5, CALM1, CALM2, CALM3, CALML4, CALR, CALR3, CALU, CAMK1, CAMK1D, CAMK2B, CAMK2D,
CAMK2G, CAMK2N1, CAMK4, CAMKK1, CAMKMT, CAMLG, CAMP, CAMSAP2, CAMSAP3, CAMTA1, CAMTA2, CAND1, CANT1, CANX, CAP1, CAP2, CAPG, CAPN1, CAPN10, CAPN12, CAPN13, CAPN14, CAPN15, CAPN2, CAPN5,
CAPN8, CAPNS1, CAPRIN1, CAPRIN2, CAPS2, CAPZA1, CAPZA2, CAPZB, CARD10, CARD14, CARD19, CARD6, CARD8, CARD9, CARF, CARHSP1, CARINH, CARMIL1, CARMIL2, CARNMT1, CARS1, CARS2, CARTPT, CASC3, CASD1,
CASK, CASKIN2, CASP1, CASP10, CASP2, CASP3, CASP4, CASP5, CASP6, CASP7, CASP8, CASP9, CAST, CASTOR1, CASTOR2, CASTOR3P, CASZ1, CAT, CATIP, CATSPER1, CATSPER4, CATSPERB, CATSPERD, CATSPERE, CATSPERG,
CAV1, CAV2, CAVIN2, CAVIN3, CAVIN4, CBFA2T2, CBFA2T3, CBFB, CBL, CBLB, CBLL1, CBLN2, CBLN3, CBR1, CBR3, CBR4, CBS, CBX1, CBX2, CBX3, CBX4, CBX5, CBX6, CBX7, CBX8,
CC2D1A, CC2D1B, CC2D2A, CC2D2B, CCAR1, CCAR2, CCBE1, CCDC102A, CCDC102B, CCDC106, CCDC107, CCDC110, CCDC116, CCDC117, CCDC12, CCDC120, CCDC121, CCDC122, CCDC124, CCDC125, CCDC126, CCDC13, CCDC134, CCDC136, CCDC137,
CCDC14, CCDC141, CCDC142, CCDC144A, CCDC144NL, CCDC146, CCDC148, CCDC149, CCDC15, CCDC150, CCDC157, CCDC158, CCDC159, CCDC163, CCDC170, CCDC171, CCDC174, CCDC177, CCDC178, CCDC18, CCDC181, CCDC184, CCDC186, CCDC190, CCDC191,
CCDC192, CCDC194, CCDC196, CCDC198, CCDC22, CCDC24, CCDC25, CCDC28A, CCDC28A-AS1, CCDC28B, CCDC3, CCDC30, CCDC32, CCDC33, CCDC34, CCDC38, CCDC39, CCDC40, CCDC42, CCDC43, CCDC47, CCDC50, CCDC51, CCDC57, CCDC59,
CCDC6, CCDC60, CCDC61, CCDC62, CCDC63, CCDC66, CCDC68, CCDC69, CCDC7, CCDC71, CCDC71L, CCDC74A, CCDC74B, CCDC77, CCDC8, CCDC80, CCDC82, CCDC83, CCDC85A, CCDC85B, CCDC86, CCDC87, CCDC88A, CCDC88B, CCDC88C,
CCDC9, CCDC90B, CCDC91, CCDC92, CCDC93, CCDC97, CCDC9B, CCHCR1, CCL15, CCL15-CCL14, CCL16, CCL2, CCL20, CCL22, CCL24, CCL27, CCL28, CCM2, CCN1, CCN2, CCN3, CCN5, CCNA2, CCNB1, CCNB1IP1,
CCNB2, CCNB3, CCNC, CCND1, CCND3, CCNDBP1, CCNF, CCNG1, CCNG2, CCNH, CCNI, CCNI2, CCNJ, CCNJL, CCNK, CCNL1, CCNL2, CCNO, CCNP, CCNQ, CCNT1, CCNT2, CCNY, CCNYL1, CCP110,
CCPG1, CCR1, CCR10, CCR7, CCRL2, CCS, CCSER1, CCSER2, CCT2, CCT3, CCT4, CCT5, CCT6A, CCT6B, CCT7, CCT8, CCZ1, CCZ1B, CD109, CD14, CD151, CD163L1, CD164, CD19, CD1C,
CD200R1L, CD22, CD274, CD276, CD2AP, CD2BP2, CD300A, CD300C, CD300LD, CD300LG, CD320, CD34, CD36, CD37, CD38, CD4, CD40, CD44, CD46, CD55, CD58, CD59, CD6, CD63, CD68,
CD69, CD70, CD74, CD79B, CD83, CD8A, CD99L2, CDA, CDC123, CDC14A, CDC14B, CDC16, CDC20, CDC20B, CDC23, CDC25B, CDC25C, CDC26, CDC27, CDC37, CDC37L1, CDC40, CDC42, CDC42BPA, CDC42BPG,
CDC42EP1, CDC42EP2, CDC42EP3, CDC42EP4, CDC42EP5, CDC42SE1, CDC42SE2, CDC45, CDC50A, CDC50B, CDC5L, CDC6, CDC7, CDC73, CDCA2, CDCA3, CDCA4, CDCA5, CDCA7, CDCA7L, CDCA8, CDCP1, CDCP2, CDH1, CDH12,
CDH17, CDH2, CDH23, CDH24, CDH26, CDH3, CDH5, CDH8, CDHR2, CDHR3, CDIN1, CDIP1, CDIPT, CDK1, CDK10, CDK11A, CDK11B, CDK12, CDK13, CDK14, CDK16, CDK17, CDK18, CDK19, CDK2,
CDK20, CDK2AP1, CDK2AP2, CDK4, CDK5, CDK5R1, CDK5R2, CDK5RAP1, CDK5RAP2, CDK5RAP3, CDK6, CDK7, CDK8, CDK9, CDKAL1, CDKL1, CDKL2, CDKL3, CDKL4, CDKL5, CDKN1A, CDKN1B, CDKN2A, CDKN2AIP, CDKN2C,
CDKN3, CDNF, CDON, CDPF1, CDR2, CDR2L, CDS1, CDS2, CDT1, CDV3, CDX2, CDYL, CEACAM1, CEACAM19, CEACAM21, CEACAM6, CEBPD, CEBPE, CEBPG, CEBPZ, CEBPZOS, CELA3B, CELF1, CELF4, CELF5,
CELF6, CELSR1, CELSR3, CEMIP, CEMIP2, CEMP1, CENATAC, CENPA, CENPB, CENPC, CENPF, CENPH, CENPI, CENPK, CENPL, CENPM, CENPN, CENPO, CENPP, CENPQ, CENPS, CENPS-CORT, CENPT, CENPU, CENPW,
CENPX, CEP104, CEP112, CEP120, CEP126, CEP128, CEP131, CEP135, CEP152, CEP162, CEP164, CEP170, CEP170B, CEP19, CEP192, CEP20, CEP290, CEP295, CEP350, CEP41, CEP43, CEP44, CEP55, CEP57, CEP57L1,
CEP63, CEP70, CEP76, CEP78, CEP83, CEP85L, CEP89, CEP95, CEP97, CEPT1, CERCAM, CERK, CERKL, CERS2, CERS4, CERS5, CERS6, CERT1, CES1, CES2, CES3, CETN2, CETN3, CFAP119, CFAP126,
CFAP157, CFAP184, CFAP20, CFAP206, CFAP20DC, CFAP221, CFAP251, CFAP263, CFAP276, CFAP298, CFAP298-TCP10L, CFAP299, CFAP300, CFAP36, CFAP410, CFAP418, CFAP43, CFAP44, CFAP46, CFAP52, CFAP53, CFAP54, CFAP57, CFAP58, CFAP61,
CFAP65, CFAP68, CFAP69, CFAP70, CFAP73, CFAP74, CFAP91, CFAP92, CFAP95, CFAP97, CFAP97D1, CFAP99, CFB, CFDP1, CFH, CFHR4, CFI, CFL1, CFL2, CFLAR, CFP, CGAS, CGB7, CGGBP1, CGN,
CGRRF1, CHAC1, CHAC2, CHAF1A, CHAMP1, CHCHD1, CHCHD10, CHCHD2, CHCHD3, CHCHD5, CHCHD6, CHCHD7, CHCT1, CHD1, CHD1L, CHD2, CHD3, CHD5, CHD6, CHD7, CHD8, CHD9, CHDH, CHEK1, CHEK2,
CHERP, CHFR, CHGA, CHGB, CHI3L2, CHIC1, CHIC2, CHID1, CHIT1, CHKA, CHKB, CHKB-CPT1B, CHLSN, CHM, CHML, CHMP1A, CHMP1B, CHMP2A, CHMP2B, CHMP3, CHMP4A, CHMP4B, CHMP4C, CHMP5, CHMP6,
CHMP7, CHN1, CHN2, CHORDC1, CHP1, CHPF, CHPF2, CHPT1, CHRAC1, CHRD, CHRDL2, CHRNA1, CHRNA3, CHRNA4, CHRNA5, CHRNA7, CHRNA9, CHRNB1, CHRNB2, CHRNB4, CHST11, CHST13, CHST14, CHST15, CHST2,
CHST3, CHST6, CHST7, CHST8, CHST9, CHSY1, CHSY3, CHTF18, CHTF8, CHTOP, CHUK, CHURC1, CHURC1-FNTB, CIAO1, CIAO2A, CIAO2B, CIAO3, CIAPIN1, CIB1, CIB2, CIB3, CIB4, CIC, CIDEB, CIDEC,
CIITA, CILK1, CIMAP1B, CIMAP2, CIMAP3, CIMIP1, CIMIP2B, CIMIP2C, CIMIP5, CIMIP6, CINP, CIP2A, CIPC, CIRBP, CIROP, CIRSR, CISD1, CISD2, CISD3, CISH, CIT, CITED1, CITED2, CITED4, CIZ1,
CKAP2, CKAP4, CKAP5, CKB, CKLF, CKLF-CMTM1, CKMT2, CKS1B, CKS2, CLASP1, CLASP2, CLASRP, CLBA1, CLCA4, CLCC1, CLCF1, CLCN2, CLCN3, CLCN4, CLCN6, CLCN7, CLCNKB, CLDN1, CLDN11, CLDN12,
CLDN14, CLDN15, CLDN16, CLDN2, CLDN23, CLDN25, CLDN3, CLDN4, CLDN6, CLDN7, CLDND1, CLDND2, CLEC16A, CLEC2B, CLEC2D, CLEC4E, CLEC4G, CLEC7A, CLGN, CLHC1, CLIC1, CLIC2, CLIC3, CLIC4, CLIC5,
CLINT1, CLIP1, CLIP2, CLIP4, CLK1, CLK2, CLK3, CLK4, CLMB, CLMN, CLMP, CLN3, CLN5, CLN6, CLN8, CLNK, CLNS1A, CLOCK, CLP1, CLPB, CLPP, CLPSL2, CLPTM1, CLPTM1L, CLPX,
CLRN3, CLSTN1, CLSTN2, CLSTN3, CLTA, CLTB, CLTC, CLTCL1, CLTRN, CLU, CLUH, CLUL1, CLYBL, CMBL, CMC1, CMC2, CMC4, CMIP, CMPK2, CMSS1, CMTM3, CMTM7, CMTM8, CMTR1, CMTR2,
CNBD2, CNBP, CNDP2, CNEP1R1, CNGA1, CNGA3, CNGA4, CNIH1, CNIH2, CNIH3, CNIH4, CNKSR1, CNKSR3, CNN3, CNNM1, CNNM2, CNNM3, CNOT1, CNOT10, CNOT11, CNOT12, CNOT2, CNOT3, CNOT4, CNOT6L,
CNOT7, CNOT8, CNOT9, CNP, CNPPD1, CNPY2, CNPY3, CNPY4, CNR1, CNR2, CNST, CNTD1, CNTF, CNTLN, CNTN1, CNTN2, CNTN4, CNTNAP1, CNTNAP2, CNTNAP3C, CNTRL, CNTROB, COA1, COA3, COA4,
COA5, COA6, COA7, COA8, COASY, COBLL1, COCH, COG1, COG2, COG3, COG4, COG5, COG6, COG7, COG8, COIL, COL11A1, COL12A1, COL13A1, COL14A1, COL16A1, COL17A1, COL18A1, COL19A1, COL1A1,
COL1A2, COL20A1, COL21A1, COL25A1, COL27A1, COL4A1, COL4A5, COL4A6, COL6A1, COL7A1, COL8A1, COL9A2, COLEC10, COLEC11, COLGALT1, COMMD1, COMMD10, COMMD2, COMMD3, COMMD3-BMI1, COMMD4, COMMD5, COMMD6, COMMD7, COMMD8,
COMMD9, COMT, COMTD1, COP1, COPA, COPB1, COPB2, COPE, COPG1, COPG2, COPRS, COPS2, COPS3, COPS4, COPS5, COPS6, COPS7A, COPS7B, COPS8, COPS9, COPZ1, COPZ2, COQ10A, COQ10B, COQ2,
COQ4, COQ5, COQ6, COQ7, COQ8A, COQ8B, COQ9, CORO1A, CORO1B, CORO1C, CORO2A, CORO2B, CORO6, CORO7, CORO7-PAM16, COTL1, COX10, COX11, COX14, COX15, COX16, COX17, COX18, COX19, COX20,
COX4I1, COX5A, COX5B, COX6A1, COX6B1, COX6B2, COX6C, COX7A2, COX7A2L, COX7B, COX7C, COX8A, COXFA4, COXFA4L3, CP, CPA3, CPA4, CPA5, CPA6, CPAMD8, CPAP, CPB1, CPB2, CPD, CPE,
CPEB2, CPEB3, CPEB4, CPED1, CPLANE1, CPLANE2, CPLX2, CPM, CPN1, CPNE1, CPNE6, CPNE8, CPO, CPOX, CPPED1, CPQ, CPS1, CPSF1, CPSF2, CPSF3, CPSF4, CPSF4L, CPSF6, CPSF7, CPT1B,
CPT1C, CPT2, CPTP, CPVL, CPXM1, CR1, CRABP2, CRACDL, CRACR2B, CRADD, CRAMP1, CRAT, CRB3, CRBN, CRCP, CREB1, CREB3, CREB3L1, CREB3L2, CREB3L4, CREB5, CREBBP, CREBL2, CREBRF, CREBZF,
CREG1, CREG2, CRELD1, CRELD2, CREM, CRHR1, CRIM1, CRIP1, CRIP2, CRIP3, CRIPAK, CRIPT, CRIPTO, CRISP3, CRISPLD2, CRK, CRKL, CRLF2, CRLF3, CRLS1, CRMP1, CRNKL1, CROCC, CROT, CRPPA,
CRTAM, CRTAP, CRTC1, CRTC2, CRTC3, CRY1, CRYAB, CRYBG1, CRYBG3, CRYGS, CRYL1, CRYM, CRYZ, CRYZL1, CS, CSAD, CSDE1, CSE1L, CSF1, CSF2, CSF2RA, CSF3R, CSGALNACT1, CSGALNACT2, CSHL1,
CSKMT, CSMD3, CSNK1A1, CSNK1D, CSNK1E, CSNK1G1, CSNK1G2, CSNK1G3, CSNK2A1, CSNK2A2, CSNK2B, CSPP1, CSRNP1, CSRNP2, CSRNP3, CSRP1, CSRP2, CST1, CST11, CST3, CST4, CST5, CST6, CST9, CSTA,
CSTB, CSTF1, CSTF2, CSTF2T, CSTF3, CSTPP1, CT45A10, CT62, CTBP2, CTBS, CTC1, CTCF, CTDNEP1, CTDP1, CTDSP1, CTDSP2, CTDSPL, CTDSPL2, CTF1, CTH, CTHRC1, CTIF, CTNNA1, CTNNA2, CTNNA3,
CTNNAL1, CTNNB1, CTNNBIP1, CTNNBL1, CTNND1, CTNS, CTPS1, CTPS2, CTR9, CTSA, CTSB, CTSC, CTSD, CTSE, CTSF, CTSH, CTSL, CTSO, CTSS, CTSV, CTSZ, CTTN, CTTNBP2, CTTNBP2NL, CTU1,
CTU2, CTXN2, CUEDC1, CUEDC2, CUL1, CUL2, CUL3, CUL4A, CUL4B, CUL5, CUL7, CUL9, CUTA, CUTC, CUX1, CWC15, CWC22, CWC25, CWC27, CWF19L1, CWF19L2, CX3CL1, CXADR, CXCL1, CXCL12,
CXCL16, CXCL17, CXCL2, CXCL3, CXCL5, CXCL6, CXCL8, CXCR1, CXCR2, CXXC1, CXXC4, CXXC5, CYB561, CYB561A3, CYB561D1, CYB561D2, CYB5A, CYB5B, CYB5D1, CYB5D2, CYB5R1, CYB5R2, CYB5R3, CYB5R4, CYB5R5,
CYBA, CYBC1, CYCS, CYFIP1, CYFIP2, CYGB, CYLD, CYP17A1, CYP19A1, CYP1A1, CYP1B1, CYP20A1, CYP24A1, CYP26A1, CYP26B1, CYP26C1, CYP27A1, CYP2B6, CYP2C18, CYP2C9, CYP2D6, CYP2E1, CYP2J2, CYP2R1, CYP2U1,
CYP39A1, CYP3A43, CYP3A5, CYP46A1, CYP4B1, CYP4F11, CYP4V2, CYP4X1, CYP51A1, CYP7A1, CYP8B1, CYREN, CYRIB, CYSLTR1, CYSRT1, CYTH1, CYTH2, CYTH4, CYTIP, CZIB, DAAM1, DAB1, DAB2, DAB2IP, DACH1,
DACH2, DACT3, DAD1, DAG1, DAGLA, DAGLB, DALRD3, DAND5, DAO, DAP, DAP3, DAPK1, DAPK2, DAPK3, DAPP1, DARS1, DARS2, DAXX, DAZAP1, DAZAP2, DBF4, DBF4B, DBI, DBNDD1, DBNDD2,
DBNL, DBP, DBR1, DBT, DCAF1, DCAF10, DCAF11, DCAF12, DCAF13, DCAF15, DCAF16, DCAF17, DCAF4, DCAF5, DCAF6, DCAF7, DCAF8, DCAKD, DCBLD1, DCBLD2, DCDC2, DCDC2B, DCHS2, DCK, DCLK1,
DCLK3, DCLRE1A, DCLRE1B, DCLRE1C, DCP1A, DCP1B, DCP2, DCPH1, DCPS, DCST2, DCTD, DCTN1, DCTN2, DCTN3, DCTN5, DCTN6, DCTPP1, DCUN1D1, DCUN1D2, DCUN1D3, DCUN1D4, DCUN1D5, DCXR, DDA1, DDAH1,
DDAH2, DDB1, DDB2, DDC, DDHD1, DDHD2, DDI2, DDIAS, DDIT3, DDIT4, DDIT4L, DDO, DDOST, DDR1, DDX1, DDX10, DDX11, DDX17, DDX18, DDX19A, DDX19B, DDX20, DDX21, DDX23, DDX24,
DDX25, DDX27, DDX28, DDX31, DDX39A, DDX39B, DDX3X, DDX4, DDX41, DDX42, DDX46, DDX47, DDX49, DDX5, DDX50, DDX51, DDX52, DDX54, DDX55, DDX56, DDX59, DDX6, DDX60, DDX60L, DEAF1,
DECR1, DECR2, DEDD, DEDD2, DEF6, DEF8, DEFB1, DEGS1, DEGS2, DEK, DELE1, DELEC1, DEMA1, DENND10, DENND11, DENND1A, DENND1B, DENND1C, DENND2B, DENND2D, DENND3, DENND4A, DENND4B, DENND4C, DENND5A,
DENND5B, DENND6A, DENND6B, DENR, DEPDC1, DEPDC1B, DEPDC4, DEPDC5, DEPDC7, DEPP1, DEPTOR, DERA, DERL1, DERL2, DERL3, DERPC, DESI1, DET1, DEXI, DFFA, DFFB, DGAT1, DGAT2, DGCR6L, DGCR8,
DGKA, DGKD, DGKE, DGKG, DGKH, DGKQ, DGKZ, DGLUCY, DGUOK, DHCR7, DHDDS, DHFR, DHFR2, DHH, DHODH, DHPS, DHRS1, DHRS11, DHRS12, DHRS13, DHRS2, DHRS3, DHRS4, DHRS4L2, DHRS7,
DHRS7B, DHRS9, DHRSX, DHTKD1, DHX15, DHX16, DHX29, DHX30, DHX32, DHX33, DHX34, DHX35, DHX36, DHX37, DHX38, DHX40, DHX57, DHX58, DHX8, DHX9, DIABLO, DIAPH1, DIAPH2, DIAPH3, DICER1,
DIDO1, DIMT1, DIO1, DIO2, DIO3, DIP2A, DIP2B, DIP2C, DIP2C-AS1, DIPK1A, DIPK2A, DIS3, DIS3L, DIS3L2, DISC1, DISP2, DISP3, DIXDC1, DKC1, DKFZp434P228, DKK1, DKK2, DKK3, DKKL1, DLAT,
DLC1, DLD, DLEC1, DLEU1, DLG1, DLG2, DLG3, DLG4, DLG5, DLGAP4, DLGAP5, DLL1, DLL3, DLL4, DLST, DLX1, DLX2, DLX3, DLX4, DLX6, DMAC2, DMAC2L, DMAP1, DMBT1, DMD,
DMGDH, DMKN, DMRT2, DMRTA1, DMTF1, DMTN, DMWD, DMXL1, DMXL2, DNA2, DNAAF10, DNAAF11, DNAAF19, DNAAF3, DNAAF4, DNAAF5, DNAAF6, DNAAF8, DNAAF9, DNAH1, DNAH10, DNAH11, DNAH12, DNAH14, DNAH2,
DNAH3, DNAH6, DNAH7, DNAH8, DNAH9, DNAI1, DNAI3, DNAI4, DNAI7, DNAJA1, DNAJA2, DNAJA3, DNAJA4, DNAJB1, DNAJB11, DNAJB12, DNAJB13, DNAJB14, DNAJB2, DNAJB4, DNAJB5, DNAJB6, DNAJB9, DNAJC1, DNAJC10,
DNAJC11, DNAJC12, DNAJC13, DNAJC14, DNAJC16, DNAJC17, DNAJC18, DNAJC19, DNAJC2, DNAJC21, DNAJC22, DNAJC24, DNAJC25, DNAJC25-GNG10, DNAJC27, DNAJC3, DNAJC4, DNAJC5, DNAJC5B, DNAJC6, DNAJC7, DNAJC8, DNAL1, DNAL4, DNALI1,
DNASE1, DNASE1L1, DNASE2, DND1, DNER, DNLZ, DNM1, DNM1L, DNM2, DNM3, DNMBP, DNMT1, DNMT3A, DNMT3B, DNPEP, DNPH1, DNTTIP1, DNTTIP2, DOC2A, DOCK1, DOCK10, DOCK4, DOCK5, DOCK6, DOCK7,
DOCK8, DOCK9, DOHH, DOK1, DOK4, DOK5, DOK6, DOK7, DOLK, DONSON, DOP1A, DOP1B, DORIP1, DOT1L, DPAGT1, DPCD, DPEP1, DPEP2, DPF1, DPF2, DPF3, DPH1, DPH2, DPH5, DPH7,
DPM1, DPM2, DPM3, DPP3, DPP4, DPP8, DPP9, DPY19L1, DPY19L3, DPY19L4, DPY30, DPYD, DPYSL2, DPYSL3, DQX1, DR1, DRAM1, DRAM2, DRAP1, DRC1, DRC10, DRC12, DRC2, DRC3, DRC4,
DRC7, DRC8, DRC9, DRD1, DRD3, DRG1, DRG2, DRICH1, DROSHA, DSC1, DSC2, DSCAML1, DSCC1, DSCR4, DSCR8, DSE, DSG2, DSG3, DSN1, DSP, DSPP, DST, DSTN, DSTYK, DTD1,
DTD2, DTHD1, DTL, DTNA, DTNB, DTNBP1, DTWD1, DTWD2, DTX3L, DTX4, DTYMK, DUOX1, DUOX2, DUOXA2, DUS1L, DUS2, DUS3L, DUS4L, DUSP1, DUSP10, DUSP11, DUSP12, DUSP13B, DUSP14, DUSP16,
DUSP18, DUSP19, DUSP22, DUSP23, DUSP28, DUSP3, DUSP4, DUSP5, DUSP6, DUSP7, DUSP9, DUT, DVL1, DVL2, DVL3, DXO, DYM, DYNC1H1, DYNC1I1, DYNC1I2, DYNC1LI1, DYNC1LI2, DYNC2H1, DYNC2I1, DYNC2I2,
DYNC2LI1, DYNLL1, DYNLL2, DYNLRB1, DYNLRB2, DYNLT1, DYNLT2, DYNLT2B, DYNLT3, DYNLT4, DYRK1A, DYRK2, DYRK3, DYRK4, DYSF, DZANK1, DZIP1, DZIP1L, DZIP3, E2F1, E2F2, E2F3, E2F4, E2F5, E2F6

Transcription factor: ELF3 (E74 like ETS transcription factor 3)
